Disease: Ascites
Species: Rattus norvegicus
Database: Rat Genome Database disease ontology annotations
Description: Accumulation or retention of free fluid within the peritoneal cavity.
Identifier: DOID:9006095
Parent terms: is a Pathologic Processes
Evidence codes: IMP mutant phenotype; ISO sequence orthology

Genes annotated directly (15):
- Hbb-b1 (hemoglobin, beta adult major chain): ISO from ClinVar PMID:1353069
- Cnr1 (cannabinoid receptor 1): IMP PMID:19208344
- Foxp3 (forkhead box P3): ISO from ClinVar PMID:28492532
- Adamts3 (ADAM metallopeptidase with thrombospondin type 1, motif 3): ISO from ClinVar PMID:30450763
- Polg (DNA polymerase gamma, catalytic subunit): ISO from ClinVar PMID:12565911
- C6 (complement C6): ISO from ClinVar PMID:16199547
- Zeb2 (zinc finger E-box binding homeobox 2): ISO from ClinVar PMID:16053902
- Irak4 (interleukin-1 receptor-associated kinase 4): ISO from ClinVar PMID:12637671
- Nlrp3 (NLR family, pyrin domain containing 3): ISO from ClinVar PMID:25741868
- C7 (complement C7): ISO from ClinVar PMID:16771861
- Gys2 (glycogen synthase 2): ISO from ClinVar PMID:16199547
- Neb (nebulin): ISO from ClinVar PMID:25741868
- Chrm3 (cholinergic receptor, muscarinic 3): ISO from CTD PMID:20197374
- Galt (galactose-1-phosphate uridylyltransferase): ISO from ClinVar PMID:10070616
- Sec23b (SEC23 B, COPII component): ISO from ClinVar PMID:19561605

Genes annotated directly: ISO from ClinVar (4):
- Pkd1 (polycystin 1, transient receptor potential channel interacting)
- Atp6ap1 (ATPase H+ transporting accessory protein 1)
- Srebf2 (sterol regulatory element binding transcription factor 2)
- Myrf (myelin regulatory factor)
